Set: PMC8748772-41467 2021 27778 MOESM5 ESM.xlsx-iProChip MEC1-14 Cells DIA-Unnamed 15 ATR
Species: Homo sapiens
Database: Enrichr library Rummagene kinases
Study: PMC8748772
Set type: gene sets mined from supplementary tables of open-access papers
Resource: https://rummagene.com/

Genes (773):
MCM5 IPO7 ILF3 P4HB DHX9 CSTA FKBP4 RPS10 RPN2 YWHAB RPS15A KRT8 GLO1 KRT80 RBBP4 SND1 CKAP5 SFPQ RPL11 PABPC1 ESD HYOU1 EIF5B USP7 RPL13
PDCD6IP UCHL5 KRT84 SNRPD1 ORC3 RAP1A SNX2 EIF2S1 RPS3A ANXA5 ARL1 CLTC SLC25A5 SYPL1 SMC4 ETF1 SF3B4 FKBP1A RPS23 RAC1 ATP5ME S100A7P3 RPN1 KHDRBS1 COPZ1
PFDN2 FUBP1 NDUFS3 PRDX1 LDHB KHSRP CAPZA1 STIP1 DECR1 PA2G4 LDHA ATP5MG HPRT1 CCT4 CS THRAP3 RTN4 NOP2 PDAP1 HSP90AA4P RACK1 PHF5A BZW1 CAPZB ARF4
HNRNPU KARS1 RPL14 NAMPT PRSS3P2 CARS1 ACLY SYNGR2 PTPN6 HSP90AB1 PAICS HNRNPCL1 MX1 RAD23B PRKDC SERPINB9 EIF4A3 PSMD13 TRA2A HLA-DRB1 ISG15 SRPRB TIMM8A HLA-DRB5 BPNT1
RPSA HSD17B12 COPG1 CREB1 PSMD1 NAA50 TCP1 RPL4 ACADM SLC25A3 CYB5R3 PRMT1 CNDP2 PPP1CC NCCRP1 LAMP1 HNRNPR RPL9 SSR4 CAT COXFA4 FH SUB1 HSP90AB3P APOC3
PSMC3 GAR1 LGALS7B CPNE1 CCT2 HSD17B10 CCT5 RPL12 ARPC2 AP1B1 ATP5F1D PARK7 PRDX5 HNRNPA2B1 PSME1 TBCA ASNS FKBP2 KRT9 UBE2K SNRPA1 DUT FKBP1C SET GSTP1
CTSD SF3A1 CTSH PSMB6 EIF5A TPP2 RANGAP1 RPL6 PNP IARS1 EIF3F RPL30 MTREX CHD4 RAD23A SMC3 GPX4 LGALS7 LPXN RPLP0P6 RPS24 RPS13 CDCA8 SHMT2 PRPF8
DIRAS2 DNAAF5 API5 ATP5F1C PHB2 TPM3 KRT33A SF3B3 UBA1 YARS1 KRT2 HLA-DQB1 RPS19 LYZ DDX39A PSMA7 ARHGDIA RPL34 ARPC4 ARCN1 PDIA3 DDOST MT-CO2 EZR LTF
SPTAN1 TRIM28 TMED10 GOT1 COX7A2 EEF1A1 PRSS2 MCM6 NUCLEOLIN ATP5MK ANXA11 SPTBN1 PRPF19 HNRNPC AK2 HSPE1 SH3BGRL PDLIM1 POLE3 TAP1 VARS1 COX6C AHCY USP14 PSMD14
PKM RUVBL2 KRT14 HSD17B4 SARNP RCC1 GOT2 SF3B2 PSMA1 RPS12 MCM2 BLMH PABPC3 HSPA5 PYCR1 LSM12 PPIB EEF2 ACTN4 TIMM13 TOP2A IDH3B PMVK RANBP1 HDGF
IMPDH2 RBM39 PABPN1 HSPA8 RPL18 DEK CD47 CCT6A PLXNB3 BID DSG1 ZNF207 EIF4A1 MNDA CPSF6 G3BP1 TUFM EXOSC2 RARS1 ALOX12B LRPPRC EIF3G S100A7 TUBA4A RPS5
ALB MDH2 RPS21 NDUFB4 TACC3 NPM1 COX5A RPL21 PDHA1 NEDD8 TXN PSMC1 DDX6 HLA-DRB4 PSMB9 MACROH2A1 EIF5AL1 NUDT5 NUP93 PMPCB PRKCSH PFDN1 TPM4 APRT DHX15
VDAC2 FSCN1 RPS3 ABCE1 RPL23A OXCT2 BTF3 PFDN5 RBM14 ALDH18A1 ME2 RPL32 PTBP1 ALYREF TAGLN2 SRSF7 RPS7 CYB5B RAB14 EEF1B2 AFG3L2 EIF2S2 XRCC5 ANP32CP PTPRC
PPM1G ATP5PO RPS27 ELAVL1 YWHAZ PCNA PSAT1 RPS4X KPNB1 NASP HNRNPF MZB1 DLST RPL27 C1QBP PDIA4 MX2 MRTO4 MSN ATP5PF RPL24 KRT17 ANP32E HSPD1 EIF3A
CARM1 CSNK2A1 RPS28 RPL27A S100A8 CSTB ARG1 CAND1 MKI67 VRK1 IRF4 NUDT21 ATP5PB DNAH8 SRSF9 S100A9 PSPC1 CSK CDK1 RPL7 POLD2 YWHAE HSPA4L EIF4H IMPA1
TBR1 ATP5PD HNRNPH3 ANXA2 CCT3 FAU UFM1 TUBB NOP56 SSRP1 HLA-DRA RPS2 MDH1 MYO1G VDAC1 EFTUD2 CAP1 PSMB5 PTGES3 SPCS2 YWHAH PSMD4 HSPA9 LUC7L2 CTSC
TCOF1 HLA-DRB3 DLD DTYMK CCT7 DDX17 HSP90AA1 KRT7 IDH3A HNRNPCL2 CSE1L PCBP1 ADK ARPC5 EEF1D CSNK2A3 DNAJA2 U2AF2 OGDH DDB1 ANXA6 ACO2 SUMO1 PSMD3 VDAC3
LAP3 RPL15 ACAT1 TLN1 EIF3B SLIRP RPS16 LYPLA1 SLC25A10 EIF3D SNRPD3 LMNB1 HMGA1 EEF1E1 DBNL BOLA2 MBL2 LSM3 PDCD10 HNRNPL SNRPE EIF3J FUS CAPRIN1 PDIA6
OLA1 SNRPD2 XRCC6 LSP1 HNRNPM DDX3X ELOB CRYZ AIMP1 CPOX DNAJB11 COPA IL16 DDX47 SRSF1 ERP44 IDH2 MATR3 ERAP1 MTDH SEC22B PSMB8 PLIN3 IGF2BP3 RPLP0
CLIC1 CCDC124 PSME2 LMNA KRT5 GLRX3 PRDX4 TKT PSMA4 PTMA ACTR3 ANP32A CASP14 CFL1 PRDX6 TIMM50 HRNR ERP29 MAT2A HNRNPCL4 PPIA RCC2 RPS8 OTUB1 GDI2
TUBB4B DARS1 RPSA2 MTHFD2 RNH1 PPA2 TPR PSMB4 SUCLG2 HNRNPA3 TPD52L2 ECH1 HSP90B2P SERPINB12 SUPT16H PRDX3 SOD1 RPL38 ALDOC NME1 UBA2 LMAN2 NARS1 MLEC TOP1
GRPEL1 LGALS1 ADH5 PGK1 SAMHD1 H1-5 EMG1 TRAP1 HSPH1 HMGB1 RPS9 PSMD8 RRM1 PSMA3 MOB3A TMEM109 SRP14 RPLP2 AKR1B1 FBL PRSS1 UBXN1 HSPA4 TARS1 FERMT3
MRPL49 NUDC TTLL12 RPS18 HADHA RPL35A PTPRF JUP RAN RPL23 NONO DAD1 PPA1 PGLS MS4A1 PEBP1 RPL3 TECR RPL31 PSMC2 HMGB2 BLVRA FASN RPL19 HACD3
RPS20 NAP1L1 CANX CD48 ILF2 RALY ATP5MGL NAT10 KRT16 PSMB1 COX5B KRT78 CALM1 SRSF6 SYNCRIP KRT36 GSTO1 TNPO1 HCLS1 PSMC5 S100A7A PDCD4 LCP1 NACA GMPS
PSMA6 MYH9 PFN1 HNRNPK FCER2 ENO1 FARSB IPO5 PSMA5 GPI PRDX2 RPL8 ATP1A1 RAC2 PCK2 DPP3 SFXN1 PGD NUP210 YWHAQ APEH PLAAT5 MAPRE1 RSL1D1 ANXA2P2
FEN1 MYDGF PSME3 YWHAG TAPBP ARHGDIB CSDE1 MCM3 COPS4 GLRX PSIP1 SNRNP200 EIF5 GAPDH DDX42 UQCRC1 RBMX APEX1 SNRNP70 GART WDR1 AKR1A1 CBX3 SMC2 RBM12
RPS25 TMPO PUF60 SLC3A2 EIF2AK2 ARPC1B MYL6 SRSF3 HMGB3 PHB1 SAR1A GANAB SSC5D SERPINC1 KRT6C HADHB EPRS1 AHSA1 RAB7A SSR1 TBL1XR1 CALR ETFA DNAJA1 STMN1
LMNB2 HNRNPH1 ACP1 COTL1 SNU13 STAT1 CORO1A RPL22 CIRBP TPI1 DNAJC8 CALML5 APOA4 TFRC PFKP KRT1 PYHIN1 DNMT1 PPP1CA KRT10 FDPS GNL3 KRT6B HNRNPDL BUB3
IQGAP1 RPL10A ITIH2 COX7A2P2 EEF1G DDX5 TPD52 TGM1 MAP4 BOLA2B GRB2 TCEA1 RUVBL1 SETSIP SRM CCT8 FABP5 PARP1 DDX21 MCM7 ATIC RPS14 RPS6 AARS1 GRHPR
ACOT13 ATP5F1A MCM4 RPL5 DSP DIABLO PRSS3 RPS11 DDX1 HBA1 GTF2I ATP5F1B ACAA2 PSMD11 RPL36 HSP90B1 CCAR2 PRPF40A RPL17 NANS FLG2 FTO RBM14-RBM4 HBA2 HNRNPD
RRM2 EEF1A1P5 DPY30 KRT77 ALDOA MTHFD1 ATP5MF KRT6A COX4I1 FABP5P3 RPL7A LRRC59 TGM3 FNBP1 HLA-DQB2 TSN CLNS1A PRMT5 G6PD VCP TALDO1 SKP1 EIF3E
